Organism: Macaca mulatta
Source: Gene Ontology annotations
Aspect: molecular function
Evidence codes: IBA biological aspect of ancestor; IEA electronic annotation

Genes annotated directly (6):
- APMAP (adipocyte plasma membrane associated protein): enables, IEA; IBA
- CA1 (carbonic anhydrase 1): enables, IEA
- CA2 (carbonic anhydrase 2): enables, IEA
- PON1 (paraoxonase 1): enables, IBA; IEA
- PON2 (paraoxonase 2): enables, IEA; IBA
- PON3 (paraoxonase 3): enables, IBA; IEA

GO term: arylesterase activity
Catalysis of the reaction: a phenyl acetate + H2O = a phenol + acetate.
Identifier: GO:0004064
Parent terms: is a carboxylic ester hydrolase activity
